Phenotype: abnormal testis physiology
Species: Mus musculus
Database: Mouse Genome Informatics, Mammalian Phenotype annotations of single-gene genotypes
Description: any functional anomaly of the male reproductive glands
Identifier: MP:0004884
Synonyms: abnormal didymus physiology; abnormal male gonad physiology; abnormal testicle physiology; abnormal testicular physiology; abnormal testiculus physiology
Parent terms: is a abnormal male reproductive system physiology; is a abnormal male reproductive gland physiology
Child terms with annotated genes: testis inflammation (2); abnormal testes secretion (13); abnormal Sertoli cell barrier function (3); testicular hemorrhage (1); abnormal testis apoptosis (22)

Genes whose perturbation gives this phenotype (28):
- Ggnbp2 (gametogenetin binding protein 2): Ggnbp2<Gt(IST12476F10)Tigm>/Ggnbp2<Gt(IST12476F10)Tigm> PMID:28823874
- Xpo4 (exportin 4): Xpo4<em1Gshan>/Xpo4<+> PMID:36182935
- Pias2 (protein inhibitor of activated STAT 2): Pias2<Gt(pT1Betageo)1Ruiz>/Pias2<Gt(pT1Betageo)1Ruiz> PMID:15956336
- Lgr4 (leucine-rich repeat-containing G protein-coupled receptor 4): Lgr4<Gt(pGT0TMpfs)1Wcs>/Lgr4<Gt(pGT0TMpfs)1Wcs> PMID:16406039
- Pld6 (phospholipase D family member 6): Pld6<tm1.1Hsas>/Pld6<tm1.1Hsas> PMID:21397847
- Ndufa13 (NADH:ubiquinone oxidoreductase subunit A13): Ndufa13<em1Nju>/Ndufa13<+> PMID:35312628
- Pfn4 (profilin family, member 4): Pfn4<em1Hsc>/Pfn4<em1Hsc> PMID:35950913; Pfn4<em2Hsc>/Pfn4<em2Hsc> PMID:35950913
- Pramel1 (PRAME like 1): Pramel1<em1Liuw>/Pramel1<em1Liuw> PMID:37781892
- Ttll9 (tubulin tyrosine ligase-like family, member 9): Ttll9<tm1Seto>/Ttll9<tm1Seto> PMID:27257088
- Slc14a1 (solute carrier family 14 (urea transporter), member 1): Slc14a1<tm1Ask>/Slc14a1<tm1Ask> PMID:17475664
- Catsperq (catsper channel auxiliary subunit theta): Tmem249<em1Osb>/Tmem249<em1Osb> PMID:36993167
- Ldhc (lactate dehydrogenase C): Ldhc<tm1Erg>/Ldhc<tm1Erg> PMID:18367675
- Prl3c1 (prolactin family 3, subfamily c, member 1): Prl3c1<tm1(KOMP)Vlcg>/Prl3c1<tm1(KOMP)Vlcg> PMID:28576872
- Ccdc38 (coiled-coil domain containing 38): Ccdc38<em1Cya>/Ccdc38<em1Cya> PMID:35587122
- Bmi1 (Bmi1 proto-oncogene, polycomb ring finger): Bmi1<tm1Brn>/Bmi1<tm1Brn> PMID:29559852
- Rnf216 (ring finger protein 216): Rnf216<em1Lijd>/Rnf216<em1Lijd> PMID:33724554
- Pithd1 (PITH (C-terminal proteasome-interacting domain of thioredoxin-like) domain containing 1): Pithd1<tm1Ohi>/Pithd1<tm1Ohi> PMID:31915251
- Fads2 (fatty acid desaturase 2): Fads2<tm1Wst>/Fads2<tm1Wst> PMID:19172737
- Lgals3 (lectin, galactose binding, soluble 3): Lgals3<tm1Ftl>/Lgals3<tm1Ftl> PMID:33507326
- Wfdc15a (WAP four-disulfide core domain 15A): Wfdc15a<em1Ohbo>/Wfdc15a<em1Ohbo> PMID:39222051
- Csf1 (colony stimulating factor 1 (macrophage)): Csf1<op>/Csf1<op> PMID:8828834
- Cry1 (cryptochrome circadian regulator 1): Cry1<em1Liga>/Cry1<em1Liga> PMID:29411926
- Frey1 (Frey regulator of sperm-oocyte fusion 1): Frey1<em1Osb>/Frey1<em1Osb> PMID:36787362
- 4930590J08Rik (RIKEN cDNA 4930590J08 gene): 4930590J08Rik<em1Qsh>/4930590J08Rik<em1Qsh> PMID:36331537
- Acsbg1 (acyl-CoA synthetase bubblegum family member 1): Acsbg1<tm1Mld>/Acsbg1<tm1Mld> PMID:19167491
- Asb17 (ankyrin repeat and SOCS box-containing 17): Asb17<em1Bzhg>/Asb17<em1Bzhg> PMID:35070814
- Nr0b2 (nuclear receptor subfamily 0, group B, member 2): Nr0b2<tm1.1Auw>/Nr0b2<tm1.1Auw> PMID:17289919
- Tnf (tumor necrosis factor): Tnf<tm1Gkl>/Tnf<tm1Gkl> PMID:18832037

Further genes annotated to more specific terms (35):
- Ide (insulin degrading enzyme)
- Kif1c (kinesin family member 1C)
- Btbd18 (BTB domain containing 18)
- Sirt1 (sirtuin 1)
- Mast4 (microtubule associated serine/threonine kinase family member 4)
- Sun1 (Sad1 and UNC84 domain containing 1)
- Gal (galanin and GMAP prepropeptide)
- Galnt3 (polypeptide N-acetylgalactosaminyltransferase 3)
- Spocd1 (SPOC domain containing 1)
- H3f4 (H3.4 histone, cluster member)
- Cfap61 (cilia and flagella associated protein 61)
- Lhcgr (luteinizing hormone/choriogonadotropin receptor)
- Foxs1 (forkhead box S1)
- Adra1b (adrenergic receptor, alpha 1b)
- Ghr (growth hormone receptor)
- Vip (vasoactive intestinal polypeptide)
- Gsx1 (GS homeobox 1)
- Alk (anaplastic lymphoma kinase)
- Sgms1 (sphingomyelin synthase 1)
- Baz1a (bromodomain adjacent to zinc finger domain 1A)
- Fshr (follicle stimulating hormone receptor)
- Pik3cb (phosphatidylinositol-4,5-bisphosphate 3-kinase catalytic subunit beta)
- Mei4 (meiotic double-stranded break formation protein 4)
- Rpl39l (ribosomal protein L39-like)
- Tulp2 (TUB like protein 2)
- Tsga8 (testis specific gene A8)
- Zglp1 (zinc finger, GATA-like protein 1)
- Knstrn (kinetochore-localized astrin/SPAG5 binding)
- Kpna6 (karyopherin subunit alpha 6)
- Kash5 (KASH domain containing 5)
- Nkx2-1 (NK2 homeobox 1)
- Mex3b (mex3 RNA binding family member B)
- Rnf138 (ring finger protein 138)
- Cep63 (centrosomal protein 63)
- Csf1r (colony stimulating factor 1 receptor)
